Gene list: glucose homeostasis (GO:0042593)
Species: Drosophila melanogaster
Database: FlyEnrichr library GO Biological Process 2018
Set type: genes annotated to a Gene Ontology biological process

Genes (35):
AdipoR, Akh, Ald1, Aps, ATPCL, boss, chico, CkIalpha, Desat1, Eno, ey, foxo, Gapdh2, Glut1, Hex-A, Hex-C, Hex-t1, Hex-t2, Hnf4, Ilp2, InR, ktub, Lst, Men-b, Mondo,
Pfk, Pgd, Pgi, Pi3K92E, PyK, sut3, teq, Tpi, trbl, Uba1
